Gene list: venezuelan hemorrhagic fever
Species: Homo sapiens
Database: Harmonizome dataset DISEASES Text-mining Gene-Disease Association Evidence Scores
Description: A viral infectious disease that is a hemorrhagic fever, has_material_basis_in Guanarito virus, which is transmitted_by cotton rat, Sigmodon alstoni and transmitted_by cane mouse, Zygodontomys brevicauda. The infection has_symptom fever, has_symptom headache, has_symptom myalgia, has_symptom sore throat, has_symptom weakness, has_symptom anorexia, has_symptom nausea, has_symptom vomiting, has_symptom convulsions, has_symptom epistaxis, has_symptom bleeding gums, has_symptom hematemesis, has_symptom melena, and has_symptom menorrhagia. (Human Disease Ontology, DOID_0050196)
Set type: disease
Association: gene-disease associations from automated text-mining of biomedical literature
Measurement: association by text-mining

Genes (1):
- TMBIM4 (transmembrane BAX inhibitor motif containing 4)
